GO term: negative regulation of endothelial cell differentiation
Species: Homo sapiens
Database: Gene Ontology annotations
Description: Any process that stops, prevents, or reduces the frequency, rate or extent of endothelial cell differentiation.
Identifier: GO:0045602
Synonyms: down regulation of endothelial cell differentiation; down-regulation of endothelial cell differentiation; downregulation of endothelial cell differentiation
Parent terms: is a negative regulation of epithelial cell differentiation; is a regulation of endothelial cell differentiation
Regulates: negatively regulates endothelial cell differentiation
Child terms with annotated genes: negative regulation of blood vessel endothelial cell differentiation (2); negative regulation of endothelial cell development (3)
Aspect: biological process
Evidence codes: IDA direct assay; IEA electronic annotation; IMP mutant phenotype; ISS sequence or structural similarity

Genes annotated directly (7):
- ACVRL1 (activin A receptor like type 1): involved in, IEA
- DSG2 (desmoglein 2): involved in, IMP PMID:27338829
- JAG1 (jagged canonical Notch ligand 1): involved in, IEA
- MIR1-1 (microRNA 1-1): involved in, IDA (results in development of cardiac endothelial cell) PMID:23939491
- MIR495 (microRNA 495): involved in, IMP (occurs in adult endothelial progenitor cell) PMID:27538588
- NOTCH4 (notch receptor 4): involved in, ISS
- ZEB1 (zinc finger E-box binding homeobox 1): involved in, IMP PMID:23765923

Further genes annotated to more specific terms (5):
FOXJ2, MIR10A, RHOB, S1PR3, VEGFA
